Structure: musculoskeletal system (part 3 of 3)
Species: Xenopus laevis
Database: Alliance of Genome Resources curated wild-type expression
Description: Anatomical system that provides locomotion and physical support to the organism.
Identifier: XAO:0000168
Parent terms: is a anatomical system

Genes expressed here, continued:
- foxp1.S: (NF stage 31, RNA in situ) PMID:15744668
- evl.L: (NF stage 20 to 25, RNA in situ) PMID:15661649; (NF stage 35 and 36, RNA in situ) PMID:15661649; 1 more
- gpr4l.2.S: (NF stage 24, RNA in situ) PMID:15298682
- erbb4.L: (NF stage 22 to 25, RNA in situ) PMID:16258939; (NF stage 27, RNA in situ) PMID:16258939
- nop14.L: (NF stage 35 and 36 to 37/38, RNA in situ) PMID:24155242; (NF stage 23 to 25, RNA in situ) PMID:24155242; 1 more
- ezh2.L: (NF stage 35 and 36, RNA in situ) PMID:11287189; (NF stage 35 and 36, RNA in situ) PMID:25617436; 3 more
- id4.S: (NF stage 37 and 38, RNA in situ) PMID:14651922
- prkd1.L: (NF stage 29 and 30, RNA in situ) PMID:15893974
- col5a1.L: (NF stage 45, RNA in situ) PMID:19389348
- foxj1.L: (NF stage 45, RNA in situ) PMID:31884020
- tspan18.S: (NF stage 25, RNA in situ) PMID:24360908; (NF stage 14 to 25, RNA in situ) PMID:24360908
- uckl1.L: (NF stage 20, RNA in situ) PMID:21069826; (NF stage 32 to 37/38, RNA in situ) PMID:21069826
- gjc1.L: (NF stage 25, RNA in situ) PMID:12456713; (NF stage 19, RNA in situ) PMID:12456713
- myh6.L: (NF stage 39, RNA in situ) PMID:27217161; (NF stage 44, RNA in situ) PMID:38501224; 2 more
- myh6.S: (NF stage 28 to 33/34, RNA in situ) PMID:15708567; (adult frog stage, RNA in situ) PMID:15986480; 9 more
- has2.S: (NF stage 33 and 34, RNA in situ) PMID:18486123; (NF stage 25, RNA in situ) PMID:19441056; 5 more
- smarca2.L: (NF stage 32, RNA in situ) PMID:14729263; (NF stage 32 to 35/36, RNA in situ) PMID:14729263
- drg1.L (developmentally regulated GTP binding protein 1 L homeolog): (NF stage 27, RNA in situ) PMID:14644502; (NF stage 32, RNA in situ) PMID:8179998; 6 more
- entpd1.L: (NF stage 19 to 39, RNA in situ) PMID:16380227
- gadd45b.L: (NF stage 32, RNA in situ) PMID:21854844
- pitx2.S: (NF stage 45 to 66, RNA in situ) PMID:11520678
- casz1.L: (NF stage 35 and 36, RNA in situ) PMID:18410736; (NF stage 22, RNA in situ) PMID:18410736; 10 more
- klhl41.L: (NF stage 29 and 30, RNA in situ) PMID:19347954
- pdzrn3.L: (NF stage 22, RNA in situ) PMID:26934292; (NF stage 28, RNA in situ) PMID:26934292; 4 more
- hcn2.L (hyperpolarization activated cyclic nucleotide gated potassium channel 2 L homeolog): (NF stage 46, RNA in situ) PMID:28702127
- klf6.L: (NF stage 35 and 36, RNA in situ) PMID:26198170
- sfxn3.L (sideroflexin 3 L homeolog): (NF stage 28, RNA in situ) PMID:20737508
- s1pr2.L: (NF stage 40, RNA in situ) PMID:20712001
- dusp6.L: (NF stage 33 and 34, RNA in situ) PMID:15704110
- lbx1.L: (NF stage 26 to 37/38, RNA in situ) PMID:16339190; (NF stage 26, RNA in situ) PMID:17320852; 11 more
- arhgap21.L: (NF stage 28 to 29/30, RNA in situ) PMID:12711552
- noct.S: (NF stage 28, RNA in situ) PMID:25238599
- hmg20a.L (high mobility group 20A L homeolog): (NF stage 33 and 34, RNA in situ) PMID:36709316
- tpm3.L: (NF stage 54, RNA in situ) PMID:12508220
- eomes.L: (NF stage 51, RNA in situ) PMID:9739133
- sp5.S: (NF stage 32, RNA in situ) PMID:12049774
- myl2.S: (NF stage 35 and 36, RNA in situ) PMID:21515365; (NF stage 35 and 36, RNA in situ) PMID:14711876; 2 more
- tubal3.L: (NF stage 47 to 48, RNA in situ) PMID:29218708
- synm.L: (NF stage 29 and 30, RNA in situ) PMID:15763213
- aldoa.S (aldolase, fructose-bisphosphate A S homeolog): (NF stage 35 and 36, RNA in situ) PMID:11287212; (NF stage 37 and 38, RNA in situ) PMID:11287212
- dhrs3.L: (NF stage 35 and 36, RNA in situ) PMID:24045938
- grem1.L: (NF stage 40, RNA in situ) PMID:9660951; (NF stage 32, RNA in situ) PMID:18570684
- ptch2.L: (NF stage 20, RNA in situ) PMID:17320852; (NF stage 26, RNA in situ) PMID:11044611; 4 more
- dvl1.L: (NF stage 23, RNA in situ) PMID:19618470
- hand2.L: (NF stage 22 to 28, RNA in situ) PMID:15261839; (NF stage 29 and 30, RNA in situ) PMID:10906469; 7 more
- eef1a1.L: (NF stage 66, RNA in situ) PMID:21722626
- cdx4.L: (NF stage 28, RNA in situ) PMID:8555110; (NF stage 29 and 30, RNA in situ) PMID:9533951
- pcdh8l.S: (NF stage 25, RNA in situ) PMID:28870996; (NF stage 27, RNA in situ) PMID:20692252; 1 more
- cfap43.L: (NF stage 45, RNA in situ) PMID:31884020
- mustn1.L: (NF stage 25, RNA in situ) PMID:22281807; (NF stage 39, RNA in situ) PMID:22281807; 1 more
- mcc.L: (NF stage 18 to 24, RNA in situ) PMID:25183869; (NF stage 25, RNA in situ) PMID:25183869; 1 more
- nbl1.L: (NF stage 29 and 30 to 37/38, RNA in situ) PMID:11520677; (NF stage 37 and 38, RNA in situ) PMID:11520677
- ppan.L: (NF stage 35 and 36, RNA in situ) PMID:21558383; (NF stage 28, RNA in situ) PMID:21558383
- nemp1.S: (NF stage 28, RNA in situ) PMID:19167377
- prdx3.S: (NF stage 23 to 24, RNA in situ) PMID:21920462; (NF stage 35 and 36 to 37/38, RNA in situ) PMID:21920462; 2 more
- osgep.L: (NF stage 29 and 30, RNA in situ) PMID:34619372; (NF stage 23, RNA in situ) PMID:34619372; 2 more
- meox2.L (mesenchyme homeobox 2 L homeolog): (NF stage 20 to 29/30, RNA in situ) PMID:31128088
- mef2c.L: (NF stage 40, RNA in situ) PMID:19389348; (NF stage 31 to 32, RNA in situ) PMID:32607799; 12 more
- lmo4.2.L: (NF stage 33 and 34, RNA in situ) PMID:19681139
- cap2.L: (NF stage 40, RNA in situ) PMID:19598124; (NF stage 29 and 30, RNA in situ) PMID:19598124; 3 more
- sox2.L (SRY-box 2 L homeolog): (NF stage 33 and 34 to 35/36, RNA in situ) PMID:22791896; (NF stage 32, RNA in situ) PMID:22691402; 2 more
- c3.L: (NF stage 28, RNA in situ) PMID:15977180
- ar.L: (NF stage 60, RNA in situ) PMID:7601302
- pes1.S: (NF stage 29 and 30, RNA in situ) PMID:20503379
- mtor.L: (NF stage 37 and 38, RNA in situ) PMID:21069826; (NF stage 37 and 38, RNA in situ) PMID:24733901
- shox2.L: (NF stage 25 to 42, RNA in situ) PMID:20858598
- fhl3.L: (NF stage 24, RNA in situ) PMID:34161771; (NF stage 25, RNA in situ) PMID:34161771; 1 more
- noct.L: (NF stage 35 and 36, RNA in situ) PMID:18716681; (NF stage 28, RNA in situ) PMID:18716681; 1 more
- col21a1.L: (NF stage 65, RNA in situ) PMID:26186213
- taf9b.S: (NF stage 33 and 34, RNA in situ) PMID:19681139
- btg2.S (BTG family member 2 S homeolog): (NF stage 10.5 to 28, RNA in situ) PMID:16179070
- dlx1.L: (NF stage 33 and 34, RNA in situ) PMID:25446275; (NF stage 35 and 36 to 37/38, RNA in situ) PMID:25446275
- otx2.S: (NF stage 28, RNA in situ) PMID:9739133; (NF stage 35 and 36, RNA in situ) PMID:20201105; 1 more
- arl5c.L: (NF stage 24, RNA in situ) PMID:15298682
- pqbp1.L: (NF stage 32, RNA in situ) PMID:25209246
- neurod4.L: (NF stage 17, RNA in situ) PMID:12454929
- foxh1.L: (NF stage 29 and 30 to 31, RNA in situ) PMID:19660447
- rbpms2.L: (NF stage 31, RNA in situ) PMID:10096065; (NF stage 33 and 34, RNA in situ) PMID:10096065
- tle4.S: (NF stage 22, RNA in situ) PMID:10704855
- plxna1.L: (NF stage 28, RNA in situ) PMID:20946874
- speg.L: (NF stage 29 and 30, RNA in situ) PMID:15763213
- hoxa2.L: (NF stage 26, RNA in situ) PMID:11076758; (NF stage 28 to 44, RNA in situ) PMID:11076758
- jun.L: (NF stage 25 to 32, RNA in situ) PMID:11044605
- cfi.L: (NF stage 28, RNA in situ) PMID:18956346
- smad1.S: (NF stage 29 and 30, RNA in situ) PMID:9076683
- epb41l4a.S (erythrocyte membrane protein band 4.1 like 4A S homeolog): (NF stage 3 (4-cell) to 35/36, RNA in situ) PMID:21556855
- pitx1.L (paired like homeodomain 1 L homeolog): (NF stage 33 and 34, RNA in situ) PMID:11170348
- XB22064002.L: (NF stage 29 and 30, RNA in situ) PMID:15763213
- samd4b.S: (NF stage 29 and 30, RNA in situ) PMID:15763213
- rad54l2.L: (NF stage 28 to 35/36, RNA in situ) PMID:14729263; (NF stage 32, RNA in situ) PMID:14729263
- atp5mc3.S: (NF stage 29 and 30, RNA in situ) PMID:9831640
- hoxc6.L: (NF stage 19, RNA in situ) PMID:25343614; (NF stage 28, RNA in situ) PMID:28399140
- zic2.L: (NF stage 20, RNA in situ) PMID:9739105
- sim1.L: (NF stage 32, RNA in situ) PMID:17320852
- neo1.L: (NF stage 29 and 30 to 31, RNA in situ) PMID:16836993
- myocd.L: (NF stage 45, RNA in situ) PMID:15673566; (NF stage 42, RNA in situ) PMID:15673566
- bin1.S: (NF stage 29 and 30, RNA in situ) PMID:15763213
- cdh2.L: (NF stage 32, RNA in situ) PMID:21526205
- id2.L (inhibitor of DNA binding 2 L homeolog): (NF stage 33 and 34, RNA in situ) PMID:14651922; (NF stage 37 and 38, RNA in situ) PMID:14651922
- rdh10.L (retinol dehydrogenase 10 L homeolog): (NF stage 29 and 30, RNA in situ) PMID:20563993; (NF stage 35 and 36, RNA in situ) PMID:20563993
- dvl3.L: (NF stage 23, RNA in situ) PMID:19618470; (NF stage 35 and 36, RNA in situ) PMID:19618470
- tpm2.S: (NF stage 54, RNA in situ) PMID:12508220
- hoxc10.L: (NF stage 18, RNA in situ) PMID:24715458; (NF stage 29 and 30, RNA in situ) PMID:12557213; 2 more
- enpp2.L: (NF stage 32, RNA in situ) PMID:19598106; (NF stage 21, RNA in situ) PMID:19598106
- mfap2.L: (NF stage 24, RNA in situ) PMID:24360908
- bmpr1a.S: (NF stage 28 to 29/30, RNA in situ) PMID:17294367
- dmrta1.S: (NF stage 18, RNA in situ) PMID:22564795; (NF stage 21, RNA in situ) PMID:22564795
- tle5.S: (NF stage 22, RNA in situ) PMID:10704855; (NF stage 35 and 36, RNA in situ) PMID:10704855
- slc4a11.L: (NF stage 28 to 31, RNA in situ) PMID:15223337
- tnnc1.S: (NF stage 35 and 36 to 37/38, RNA in situ) PMID:21839736; (NF stage 14 to 15, RNA in situ) PMID:21839736
- camk1.L (calcium/calmodulin-dependent protein kinase I L homeolog): (unfertilized egg stage to 37/38, RNA in situ) PMID:12628380
- ripply2.2.S (ripply2 homolog, gene 2 S homeolog): (NF stage 19, RNA in situ) PMID:19247927; (NF stage 13, RNA in situ) PMID:16586348; 8 more
- thra.L: (NF stage 44, RNA in situ) PMID:32231780; (NF stage 61, RNA in situ) PMID:9806770
- cyp26b1.L: (NF stage 54, RNA in situ) PMID:21509899; (NF stage 53, RNA in situ) PMID:21509899
- drg2.S (developmentally regulated GTP binding protein 2 S homeolog): (NF stage 32, RNA in situ) PMID:14644502; (NF stage 22, RNA in situ) PMID:14644502; 2 more
- tgfbi.L: (NF stage 28, RNA in situ) PMID:23246513; (NF stage 42, RNA in situ) PMID:23246513; 7 more
- crabp1.S: (NF stage 27, RNA in situ) PMID:16875885
- esr-5.L: (NF stage 25 to 26, RNA in situ) PMID:15548579; (NF stage 13 to 21, RNA in situ) PMID:27091726; 4 more
- notch1.S: (NF stage 10.25 to 13, RNA in situ) PMID:12668635; (NF stage 29 and 30, RNA in situ) PMID:12967562; 1 more
- ssbp2.L: (NF stage 35 and 36, RNA in situ) PMID:37794075; (NF stage 25, RNA in situ) PMID:37794075; 3 more
- myod1.S: (NF stage 22 to 24, RNA in situ) PMID:19389392; (NF stage 22 to 24, RNA in situ) PMID:15975940; 129 more
- slc19a1.L: (NF stage 22 to 29/30, RNA in situ) PMID:22096536; (NF stage 29 and 30, RNA in situ) PMID:26144049; 1 more
- cdc42ep3.L: (NF stage 23, RNA in situ) PMID:31133876; (NF stage 25, RNA in situ) PMID:31133876
- actg1.L: (NF stage 28, RNA in situ) PMID:10570468; (NF stage 33 and 34, RNA in situ) PMID:7848827
- clcnkb.L: (NF stage 24 to 33/34, RNA in situ) PMID:25403746
- vgll4.L (vestigial like family member 4 L homeolog): (NF stage 16, RNA in situ) PMID:20712000; (NF stage 33 and 34, RNA in situ) PMID:20712000; 1 more
- erbb2.S: (NF stage 26 to 28, RNA in situ) PMID:16258939; (NF stage 33 and 34, RNA in situ) PMID:16258939; 1 more
- ywhag.L: (NF stage 40, RNA in situ) PMID:16607644
- musk.S: (NF stage 22 to 45, RNA in situ) PMID:10051737; (NF stage 28, RNA in situ) PMID:10051737; 1 more
- tfap2a.L: (NF stage 29 and 30, RNA in situ) PMID:11688555; (NF stage 29 and 30, RNA in situ) PMID:22405964; 5 more
- mef2d.L: (NF stage 22, RNA in situ) PMID:31133876
- kcnma1.L: (NF stage 18 to 35/36, RNA in situ) PMID:12867527
- gas1.L: (NF stage 26 to 32, RNA in situ) PMID:28634230
- kif11.L: (NF stage 24, RNA in situ) PMID:24357413; (NF stage 21, RNA in situ) PMID:24357413; 1 more
- ski.S: (NF stage 29 and 30, RNA in situ) PMID:23441061; (NF stage 22, RNA in situ) PMID:23441061
- hand1.L (heart and neural crest derivatives expressed 1 L homeolog): (NF stage 33 and 34, RNA in situ) PMID:10906469; (NF stage 35 and 36, RNA in situ) PMID:28359808; 3 more
- pax9.L: (NF stage 26, RNA in situ) PMID:23401059; (NF stage 28, RNA in situ) PMID:23401059; 3 more
- fbxl22.S: (NF stage 26, RNA in situ) PMID:26327321; (NF stage 29 and 30, RNA in situ) PMID:26327321; 1 more
- pglyrp1.S: (NF stage 66, RNA in situ) PMID:30980872
- lgals9.L: (NF stage 27 to 31, RNA in situ) PMID:22826267; (NF stage 24, RNA in situ) PMID:22826267
- itgbl1.L: (NF stage 28 to 45, RNA in situ) PMID:30305454
- col1a2.L: (NF stage 45, RNA in situ) PMID:19389348
- prrx1.L: (NF stage 29 and 30, RNA in situ) PMID:29896701
- cnbp.L: (NF stage 15, RNA in situ) PMID:9489766
- vegfa.S: (NF stage 33 and 34, RNA in situ) PMID:17412318; (NF stage 37 and 38, RNA in situ) PMID:17412318; 1 more
- tbx1.L: (NF stage 28, RNA in situ) PMID:26613046; (NF stage 28, RNA in situ) PMID:27940157
- rgma.L: (NF stage 29 and 30, RNA in situ) PMID:15614765; (NF stage 35 and 36, RNA in situ) PMID:15671031
- slc2a3.L: (unspecified stage, RNA in situ) PMID:18492243
- egr2.L: (NF stage 35 and 36, RNA in situ) PMID:15617676; (NF stage 22, RNA in situ) PMID:16413488
- c2h2orf49.L: (NF stage 26, RNA in situ) PMID:16680723; (NF stage 35 and 36, RNA in situ) PMID:16680723
- trim36.L: (NF stage 28, RNA in situ) PMID:19032936
- ccne1.S: (NF stage 33 and 34, RNA in situ) PMID:12711547
- carm1.S: (NF stage 25 to 40, RNA in situ) PMID:30127333
- mybpc1.L: (NF stage 22 to 28, RNA in situ) PMID:28432217
- tab3.L: (NF stage 35 and 36, RNA in situ) PMID:12403722
- ambn.L: (NF stage 1 to 66, RNA in situ) PMID:14585505
- hipk1.L: (NF stage 35 and 36, RNA in situ) PMID:19183803
- rock2.L (Rho-associated, coiled-coil containing protein kinase 2 L homeolog): (NF stage 33 and 34, RNA in situ) PMID:21282601
- pfkp.L: (NF stage 29 and 30, RNA in situ) PMID:15763213
- neb.L: (NF stage 66, RNA in situ) PMID:3663225; (NF stage 15 to 43, RNA in situ) PMID:12729758
- pik3ca.L: (NF stage 26 to 32, RNA in situ) PMID:28634230
- qki.S: (NF stage 35 and 36, RNA in situ) PMID:9303534; (NF stage 29 and 30, RNA in situ) PMID:9303534; 1 more
- myos.L: (NF stage 24, RNA in situ) PMID:17554683; (NF stage 22 to 32, RNA in situ) PMID:18230740; 7 more
- hells.L: (NF stage 28 to 32, RNA in situ) PMID:14729263
- mecom.L: (NF stage 19 to 24, RNA in situ) PMID:15905132
- chd8.L: (NF stage 28 to 35/36, RNA in situ) PMID:14729263
- abcf2.L: (NF stage 26 to 28, RNA in situ) PMID:15223337
- wbp11.L: (NF stage 29 and 30, RNA in situ) PMID:15763213
- rdh10.S: (NF stage 12 to 14, RNA in situ) PMID:19141675; (NF stage 28, RNA in situ) PMID:19141675
- smarca4.S (SWI/SNF related BAF chromatin remodeling complex subunit ATPase 4 S homeolog): (NF stage 25 to 33/34, RNA in situ) PMID:15576411; (NF stage 33 and 34, RNA in situ) PMID:15576411
- egfr.L: (NF stage 22 to 44, RNA in situ) PMID:16258939; (NF stage 27 to 28, RNA in situ) PMID:16258939
- cct3.S: (NF stage 35 and 36, RNA in situ) PMID:8901050; (NF stage 41, RNA in situ) PMID:8901050; 1 more
- sf3b4.S: (NF stage 25 to 28, RNA in situ) PMID:26874011; (NF stage 28, RNA in situ) PMID:26874011
- fam89a.L: (NF stage 26, RNA in situ) PMID:25403746
- adamts1.L: (NF stage 31, RNA in situ) PMID:16690049; (NF stage 26, RNA in situ) PMID:16690049
- chd4.L: (NF stage 32, RNA in situ) PMID:14729263; (NF stage 28 to 35/36, RNA in situ) PMID:14729263
- snca.L: (NF stage 37 and 38, RNA in situ) PMID:21761485; (NF stage 35 and 36, RNA in situ) PMID:21761485; 2 more
- cry2.S (cryptochrome circadian regulator 2 S homeolog): (NF stage 35 and 36 to 37/38, RNA in situ) PMID:25238599; (NF stage 35 and 36, RNA in situ) PMID:25238599; 1 more
- kdr.L (kinase insert domain receptor L homeolog): (NF stage 37 and 38, RNA in situ) PMID:21069823
- mespa.S: (NF stage 20, RNA in situ) PMID:16586348
- crabp2.L: (NF stage 54, RNA in situ) PMID:21509899; (NF stage 53, RNA in situ) PMID:21509899
- foxo6.S: (NF stage 29 and 30, RNA in situ) PMID:19895805
- hes4.S: (NF stage 27, RNA in situ) PMID:22826267; (NF stage 26 to 28, RNA in situ) PMID:11703945; 3 more
- dvl2.L: (NF stage 32, RNA in situ) PMID:21896182; (NF stage 29 and 30, RNA in situ) PMID:19618470
- dlx2.L: (NF stage 28, RNA in situ) PMID:26806704; (NF stage 27 to 28, RNA in situ) PMID:25446275; 6 more
- acta4.L: (NF stage 31, RNA in situ) PMID:32607799; (NF stage 32, RNA in situ) PMID:12062089; 3 more
- gskip.L: (NF stage 35 and 36 to 37/38, RNA in situ) PMID:24155242
- xmc.S: (NF stage 18, RNA in situ) PMID:11900970; (NF stage 29 and 30, RNA in situ) PMID:11900970; 2 more
- slc30a1.L: (NF stage 28 to 40, RNA in situ) PMID:15223337
- sostdc1.S: (NF stage 35 and 36, RNA in situ) PMID:12900447
- slc19a2.S: (NF stage 35 and 36, RNA in situ) PMID:18492243
- tnni3.L: (NF stage 35 and 36, RNA in situ) PMID:9778503; (NF stage 35 and 36, RNA in situ) PMID:15634698; 10 more
- lmo4.S: (NF stage 28, RNA in situ) PMID:22119055; (NF stage 24, RNA in situ) PMID:22119055
- tacc3.S: (NF stage 24, RNA in situ) PMID:12204251
- jmjd6.L: (NF stage 28, RNA in situ) PMID:26157142
- sulf1.L: (NF stage 28 to 33/34, RNA in situ) PMID:19059363; (NF stage 23, RNA in situ) PMID:19059363; 1 more
- pfkfb4.S: (NF stage 26, RNA in situ) PMID:23623824; (NF stage 40, RNA in situ) PMID:23623824
- dse.L (dermatan sulfate epimerase L homeolog): (NF stage 33 and 34, RNA in situ) PMID:29370293; (NF stage 20, RNA in situ) PMID:29370293; 4 more
- mid1.L: (NF stage 20, RNA in situ) PMID:20534674; (NF stage 24, RNA in situ) PMID:27555585; 4 more
- rreb1.L: (NF stage 13, RNA in situ) PMID:15763213; (NF stage 29 and 30, RNA in situ) PMID:15763213
- cry1.L: (NF stage 35 and 36, RNA in situ) PMID:25238599; (NF stage 35 and 36 to 37/38, RNA in situ) PMID:25238599; 1 more
- cacna1s.S: (NF stage 29 and 30 to 31, RNA in situ) PMID:19795515; (NF stage 33 and 34, RNA in situ) PMID:19795515; 4 more
- apobec2.L: (NF stage 29 and 30, RNA in situ) PMID:19347954; (NF stage 10.5 to 29/30, RNA in situ) PMID:9831640
- a2m.S: (NF stage 35 and 36, RNA in situ) PMID:11335125
- sox9.L: (NF stage 28, RNA in situ) PMID:27940157; (NF stage 35 and 36, RNA in situ) PMID:21309066; 1 more
- nubp1.L: (NF stage 29 and 30, RNA in situ) PMID:23685253
- hes5.L: (NF stage 18, RNA in situ) PMID:22954963
- glud1.S: (NF stage 29 and 30, RNA in situ) PMID:15763213; (NF stage 29 and 30, RNA in situ) PMID:9831640
- obp.S: (NF stage 60, RNA in situ) PMID:16190893; (NF stage 57 to 65, RNA in situ) PMID:16190893; 1 more
- zfand6.S: (NF stage 32, RNA in situ) PMID:24623074
- olfm4.L: (NF stage 28, RNA in situ) PMID:15893974
- znf423.L: (NF stage 28, RNA in situ) PMID:20547764; (NF stage 33 and 34, RNA in situ) PMID:20547764
- zc3h15.L: (NF stage 22, RNA in situ) PMID:15676025; (NF stage 32, RNA in situ) PMID:15676025
- nedd9.S: (NF stage 13 to 29/30, RNA in situ) PMID:15763213
- emx1l.S: (NF stage 33 and 34, RNA in situ) PMID:9545539
- ptpn11b.L: (NF stage 22, RNA in situ) PMID:18647419; (NF stage 28, RNA in situ) PMID:18647419
- hoxb7.S: (NF stage 25, RNA in situ) PMID:7813770; (NF stage 31 to 32, RNA in situ) PMID:7813770
- uncx.S: (NF stage 35 and 36, RNA in situ) PMID:23401059
- efhc1.L: (NF stage 32, RNA in situ) PMID:26783883
- tgif1.S: (NF stage 18, RNA in situ) PMID:18816846; (NF stage 24, RNA in situ) PMID:18816846
- fndc3a.L: (NF stage 29 and 30, RNA in situ) PMID:15763213
- h3-5.L: (NF stage 28, RNA in situ) PMID:15977180
- dio3.L: (NF stage 59 to 63, RNA in situ) PMID:9806770; (NF stage 61, RNA in situ) PMID:9806770
- nme2.L: (NF stage 33 and 34, RNA in situ) PMID:19123928
- hprt1.L: (NF stage 24 to 33/34, RNA in situ) PMID:25403746
- gli2.L: (NF stage 23 to 25, RNA in situ) PMID:27320915
- vgll2.L: (NF stage 37 and 38, RNA in situ) PMID:20712000; (NF stage 29 and 30, RNA in situ) PMID:20712000; 1 more
- rarg.S: (NF stage 25, RNA in situ) PMID:16839186; (NF stage 24 to 28, RNA in situ) PMID:22405964; 2 more
- acvr1b.S: (NF stage 22, RNA in situ) PMID:15614766; (NF stage 15, RNA in situ) PMID:15614766; 4 more
- neff1.L: (NF stage 33 and 34, RNA in situ) PMID:15294863
- adprhl1.L: (NF stage 37 and 38 to 41, RNA in situ) PMID:27217161; (NF stage 33 and 34 to 40, RNA in situ) PMID:32726316; 1 more
- cbfb.S: (NF stage 33 and 34 to 35/36, RNA in situ) PMID:17474117; (NF stage 39 to 41, RNA in situ) PMID:17474117; 1 more
- itga5.L: (NF stage 14 to 15, RNA in situ) PMID:7619730; (NF stage 32, RNA in situ) PMID:7619730; 1 more
- apob.S: (NF stage 29 and 30, RNA in situ) PMID:15763213
- robo1.L: (NF stage 29 and 30 to 32, RNA in situ) PMID:12203717
- slc20a1.L: (NF stage 25, RNA in situ) PMID:16531124; (NF stage 35 and 36, RNA in situ) PMID:18492243
- slc16a3.L: (NF stage 29 and 30, RNA in situ) PMID:15763213
- nf2.S: (NF stage 40, RNA in situ) PMID:26344136
- nup188.S: (NF stage 33 and 34, RNA in situ) PMID:21282601
- myh8.L: (NF stage 29 and 30, RNA in situ) PMID:19347954
- msx1.L: (NF stage 41, RNA in situ) PMID:19890915; (NF stage 45, RNA in situ) PMID:19890915; 1 more
- myod1.L: (NF stage 13, RNA in situ) PMID:25343614; (NF stage 20 to 29/30, RNA in situ) PMID:31128088; 32 more
- pou4f4.L: (NF stage 14, RNA in situ) PMID:27576864
- hoxb4.S: (NF stage 17, RNA in situ) PMID:7813770; (NF stage 18, RNA in situ) PMID:7813770; 6 more
- ywhae.S: (NF stage 40, RNA in situ) PMID:16607644
- cebpb.S: (NF stage 29 and 30, RNA in situ) PMID:9831641; (NF stage 37 and 38, RNA in situ) PMID:9831641
- ywhaz.L (tyrosine 3-monooxygenase/tryptophan 5-monooxygenase activation protein zeta L homeolog): (NF stage 35 and 36 to 45, RNA in situ) PMID:9197545
- etv2.L: (NF stage 33 and 34 to 37/38, RNA in situ) PMID:21069823
- kalrn.L: (NF stage 21, RNA in situ) PMID:30844509
- nrg1.L: (NF stage 20 to 40, RNA in situ) PMID:10383827
- srl.L: (NF stage 29 and 30, RNA in situ) PMID:19347954; (NF stage 13 to 45, RNA in situ) PMID:15763213
- tgfb1.L: (NF stage 42, RNA in situ) PMID:10906463; (NF stage 25, RNA in situ) PMID:10906463; 2 more
- ier2.S: (NF stage 29 and 30, RNA in situ) PMID:22252488
- myf6.S: (NF stage 24, RNA in situ) PMID:16258964; (NF stage 46 to 47, RNA in situ) PMID:12619139; 2 more
- alx4.L: (NF stage 35 and 36, RNA in situ) PMID:24662046; (NF stage 33 and 34, RNA in situ) PMID:25446275; 2 more
- kmt5b.L: (NF stage 28, RNA in situ) PMID:23382689; (NF stage 24 to 25, RNA in situ) PMID:23382689; 1 more
- ctnnd1.L: (NF stage 22 to 44, RNA in situ) PMID:15292404; (NF stage 45 to 66, RNA in situ) PMID:19843587; 1 more
- pax2.L: (NF stage 35 and 36, RNA in situ) PMID:9891877
- cldn19.S: (NF stage 35 and 36, RNA in situ) PMID:18492243
- usf2.S: (NF stage 25, RNA in situ) PMID:18585979
- dll3.L: (NF stage 19, RNA in situ) PMID:22954963; (NF stage 25 to 26, RNA in situ) PMID:15548579; 9 more
- slc6a19.S: (NF stage 29 and 30 to 35/36, RNA in situ) PMID:15223337; (NF stage 28, RNA in situ) PMID:15223337
- fam107a.S: (NF stage 26, RNA in situ) PMID:17637457; (NF stage 21 to 26, RNA in situ) PMID:17637457
- hacd1.L: (NF stage 29 and 30, RNA in situ) PMID:19347954
- slc16a1.S (solute carrier family 16 member 1 S homeolog): (NF stage 11.5 to 35/36, RNA in situ) PMID:15465491; (NF stage 26 to 32, RNA in situ) PMID:28634230
- hapln3.L: (NF stage 25, RNA in situ) PMID:19441056; (NF stage 23, RNA in situ) PMID:18486123
- cdkn1a.L (cyclin-dependent kinase inhibitor 1A L homeolog): (NF stage 32, RNA in situ) PMID:15527964; (NF stage 26 to 32, RNA in situ) PMID:28634230; 2 more
- thy1.L: (NF stage 17, RNA in situ) PMID:17065233; (NF stage 18, RNA in situ) PMID:17065233; 3 more
- dnmbp.L: (NF stage 29 and 30, RNA in situ) PMID:30863317; (NF stage 26 to 37/38, RNA in situ) PMID:30863317
- myl1.L: (NF stage 13 to 29/30, RNA in situ) PMID:9831640; (NF stage 24, RNA in situ) PMID:19027850; 1 more
- prickle1.S: (NF stage 17 to 27, RNA in situ) PMID:12128221; (NF stage 26, RNA in situ) PMID:12128221; 2 more
- ngfr.L (nerve growth factor receptor L homeolog): (NF stage 45 to 46, RNA in situ) PMID:11598917
- sema4b.S: (NF stage 14 to 15, RNA in situ) PMID:18985750; (NF stage 16 to 19, RNA in situ) PMID:18985750
- enc1.L (ectodermal-neural cortex 1 (with BTB domain) L homeolog): (NF stage 24 to 32, RNA in situ) PMID:12972004
- ttyh1.L: (NF stage 22 to 23, RNA in situ) PMID:25541457
- sall4.L: (NF stage 28, RNA in situ) PMID:15844096
- lhx1.L: (NF stage 27, RNA in situ) PMID:22826267; (NF stage 26, RNA in situ) PMID:23342169
- klf15.L: (NF stage 39, RNA in situ) PMID:26198170; (NF stage 35 and 36, RNA in situ) PMID:26198170
- prc1.S (protein regulator of cytokinesis 1 S homeolog): (NF stage 27, RNA in situ) PMID:18207743
- akt2.L: (NF stage 33 and 34 to 40, RNA in situ) PMID:20568240; (NF stage 26 to 32, RNA in situ) PMID:28634230; 1 more
- ywhaq.S (tyrosine 3-monooxygenase/tryptophan 5-monooxygenase activation protein theta S homeolog): (NF stage 40, RNA in situ) PMID:16607644
- sh3bgrl.L: (NF stage 20 to 40, RNA in situ) PMID:26116879; (NF stage 23, RNA in situ) PMID:26116879
- appl2.L: (NF stage 33 and 34 to 40, RNA in situ) PMID:20568240; (NF stage 32, RNA in situ) PMID:20568240
- eef1a2.L: (NF stage 25 to 33/34, RNA in situ) PMID:9375795; (NF stage 66, RNA in situ) PMID:21722626; 1 more
- msgn1.L: (NF stage 17, RNA in situ) PMID:10354484; (NF stage 15, RNA in situ) PMID:17065233; 4 more
- bop1.S: (NF stage 28, RNA in situ) PMID:21089078; (NF stage 20 to 25, RNA in situ) PMID:21089078
- abcc8.L: (NF stage 32, RNA in situ) PMID:22121111
- mxd3.L: (NF stage 23, RNA in situ) PMID:15973701
- kcna5.L (potassium channel, voltage gated shaker related subfamily A, member 5 L homeolog): (NF stage 20, RNA in situ) PMID:11406292
- nkx3-2.S: (NF stage 35 and 36, RNA in situ) PMID:15229177; (NF stage 37 and 38, RNA in situ) PMID:20667918; 6 more
- hmga2.L: (NF stage 26, RNA in situ) PMID:26806704; (NF stage 32, RNA in situ) PMID:18425117; 1 more
- ltbp1.S (latent transforming growth factor beta binding protein 1 S homeolog): (NF stage 18 to 26, RNA in situ) PMID:12062801; (NF stage 35 and 36, RNA in situ) PMID:12142025; 3 more
- dnah5.L (dynein axonemal heavy chain 5 L homeolog): (NF stage 18, RNA in situ) PMID:19450574; (NF stage 43, RNA in situ) PMID:19450574
- tnmd.S: (NF stage 45, RNA in situ) PMID:19389348
- itgb1.L: (NF stage 28, RNA in situ) PMID:7693527; (NF stage 25, RNA in situ) PMID:7693527; 1 more
- foxo3.L: (NF stage 2 (2-cell) to 32, RNA in situ) PMID:15567714
- ruvbl1.S (RuvB like AAA ATPase 1 S homeolog): (NF stage 26, RNA in situ) PMID:10842076
- ppp1r3c.L: (NF stage 29 and 30, RNA in situ) PMID:15763213
- adgra2.L: (NF stage 23 to 25, RNA in situ) PMID:29462671; (NF stage 29 and 30, RNA in situ) PMID:29462671; 3 more
- vcan.L: (NF stage 37 and 38, RNA in situ) PMID:18956330; (NF stage 41, RNA in situ) PMID:18956330; 6 more
- eya1.L: (NF stage 29 and 30 to 33/34, RNA in situ) PMID:11335132; (NF stage 24 to 27, RNA in situ) PMID:15223346; 5 more
- dsel.L: (NF stage 32, RNA in situ) PMID:29370293
- casq1.S: (NF stage 55, RNA in situ) PMID:17234173
- myl11.L: (NF stage 28, RNA in situ) PMID:12454933; (NF stage 33 and 34, RNA in situ) PMID:12454933
- hoxa1.L: (NF stage 29 and 30, RNA in situ) PMID:15930115; (NF stage 26, RNA in situ) PMID:15930115
- enpp2.S: (NF stage 21, RNA in situ) PMID:19598106
- prmt7.L: (NF stage 25, RNA in situ) PMID:30127333; (NF stage 33 and 34, RNA in situ) PMID:30127333
- ihh.S: (NF stage 28, RNA in situ) PMID:7671800; (NF stage 39 to 41, RNA in situ) PMID:20682360; 2 more
- hey1.S (hes related family bHLH transcription factor with YRPW motif 1 S homeolog): (NF stage 19, RNA in situ) PMID:25620705; (NF stage 32, RNA in situ) PMID:21205791; 5 more
- col2a1.S: (NF stage 14 to 66, RNA in situ) PMID:1918153; (NF stage 46, RNA in situ) PMID:1918153
- nxpe2.L: (NF stage 29 and 30, RNA in situ) PMID:19347954
- lpar2.S: (NF stage 25, RNA in situ) PMID:25002680
- irs1.L: (NF stage 35 and 36, RNA in situ) PMID:21574211; (NF stage 32, RNA in situ) PMID:21574211; 1 more
- tbx2.L: (NF stage 31 to 37/38, RNA in situ) PMID:25446275; (NF stage 33 and 34, RNA in situ) PMID:22761776; 3 more
- prkcsh.L: (NF stage 28 to 35/36, RNA in situ) PMID:26671672; (NF stage 28, RNA in situ) PMID:26671672
- lyn.L: (NF stage 28 to 31, RNA in situ) PMID:19123139; (NF stage 28, RNA in situ) PMID:19123139
- shh.L: (NF stage 33 and 34 to 35/36, RNA in situ) PMID:22791896
- sema3fl.L: (NF stage 28 to 32, RNA in situ) PMID:18985750
- csk.S: (NF stage 26, RNA in situ) PMID:7655077; (NF stage 28 to 31, RNA in situ) PMID:19123139; 2 more
- cdca7l.S: (NF stage 24, RNA in situ) PMID:25403746
- nelfa.L: (NF stage 25, RNA in situ) PMID:31031646
- rtn3.L: (NF stage 25, RNA in situ) PMID:15765506
- klf17.L: (NF stage 32, RNA in situ) PMID:26198170
- flot1.S (flotillin 1 S homeolog): (NF stage 39 to 40, RNA in situ) PMID:15517583; (NF stage 31, RNA in situ) PMID:15517583
- nkx2-5.S: (NF stage 29 and 30 to 31, RNA in situ) PMID:19660447; (NF stage 33 and 34 to 35/36, RNA in situ) PMID:12049775
- pnp.L: (NF stage 22, RNA in situ) PMID:19598125; (NF stage 28, RNA in situ) PMID:19598125
- foxn2.S: (NF stage 26, RNA in situ) PMID:16525939
- skp2.L: (NF stage 33 and 34, RNA in situ) PMID:18081928
- tacc2.L: (NF stage 33 and 34, RNA in situ) PMID:27559128; (NF stage 23, RNA in situ) PMID:27559128
- erf.S: (NF stage 28, RNA in situ) PMID:23824578
- ogdh.S: (NF stage 10 to 44, RNA in situ) PMID:15465491
- six4.S: (NF stage 26 to 27, RNA in situ) PMID:11231090
- map3k20.L: (NF stage 41, RNA in situ) PMID:22764049
- myh15.L: (adult frog stage, RNA in situ) PMID:15986480
- got1.S: (NF stage 35 and 36, RNA in situ) PMID:19598125; (NF stage 20, RNA in situ) PMID:19598125; 3 more
- tprkb.L: (NF stage 35 and 36, RNA in situ) PMID:34619372; (NF stage 28, RNA in situ) PMID:34619372
- rras2.L: (NF stage 32, RNA in situ) PMID:28096217
- elk1.S: (NF stage 13 to 21, RNA in situ) PMID:19799892; (neurula stage, RNA in situ) PMID:19799892
- cycs.S: (NF stage 29 and 30, RNA in situ) PMID:9831640
